# Hearing Loss

Organism: Homo sapiens
Source: Rat Genome Database disease ontology annotations
Further genes annotated only to more specific terms: 431
Evidence codes: EXP inferred from experiment; IAGP association of genotype and phenotype; IDA direct assay; ISO sequence orthology

A general term for the complete or partial loss of the ability to hear from one or both ears.

Genes annotated directly (353):
- ABCA4: IAGP from ClinVar PMID:10958761
- ABHD12: IAGP from ClinVar PMID:24027063; IAGP from ClinVar PMID:28492532
- ACTB: IAGP from ClinVar PMID:12325076
- ACTG1: IAGP from ClinVar; IAGP from ClinVar PMID:11474115; IAGP from ClinVar PMID:25741868
- ADAMTS2: IAGP from ClinVar PMID:28492532
- ADGRV1: IAGP from ClinVar; IAGP from ClinVar PMID:19357117; IAGP from ClinVar PMID:24033266; 3 more
- ADNP: IAGP from ClinVar PMID:25741868
- AFF4: IAGP from ClinVar PMID:25730767
- AGO2: IAGP from ClinVar PMID:25741868
- AIRE: IAGP from ClinVar PMID:25741868
- ALDH18A1: IAGP from ClinVar PMID:25741868
- ALMS1: IAGP from ClinVar PMID:11941370; IAGP from ClinVar PMID:25741868; IAGP from ClinVar PMID:28492532; 1 more
- AMPD2: IAGP from ClinVar PMID:25741868
- ANKRD11: IAGP from ClinVar; IAGP from ClinVar PMID:25741868
- ANO5: IAGP from ClinVar PMID:22336395
- ANOS1: IAGP from ClinVar PMID:25741868
- APOE: EXP from CTD PMID:19738398
- ARC: ISO PMID:18524887 | treatment, IDA PMID:18607918
- ARFGEF1: IAGP from ClinVar PMID:25741868
- ARID1B (AT-rich interaction domain 1B): IAGP from ClinVar; IAGP from ClinVar PMID:21801163
- ASXL1: IAGP from ClinVar PMID:25741868
- ATM: IAGP from ClinVar PMID:17344846
- ATOH1 (atonal bHLH transcription factor 1): IAGP from ClinVar PMID:25741868
- ATP11A: IAGP from ClinVar PMID:25741868
- ATP1A3: IAGP from ClinVar PMID:24468074
- ATP2B2: IAGP from ClinVar PMID:25741868; IAGP from ClinVar PMID:30311386
- ATP6V0A4: IAGP from ClinVar PMID:12414817
- ATP6V1B1: IAGP from ClinVar PMID:25741868
- ATP8A2: IAGP from ClinVar PMID:25741868
- AXIN2: IAGP from ClinVar PMID:25741868
- BARHL1: ISO PMID:12091321
- BCL2L1: EXP from CTD PMID:17697574
- BCORL1: IAGP from ClinVar PMID:25741868
- BDNF: ISO PMID:18524887
- BDP1: IAGP from ClinVar PMID:25741868; IAGP from ClinVar PMID:30311386
- BMP2: IAGP from ClinVar PMID:25741868; IAGP from ClinVar PMID:28492532
- BMP4: ISO PMID:17275231
- BRAF: IAGP from ClinVar PMID:15035987
- BRCA2: IAGP from ClinVar PMID:17576681; IAGP from ClinVar PMID:25266736; IAGP from ClinVar PMID:25741868
- BSND: IAGP from ClinVar PMID:11734858; IAGP from ClinVar PMID:30311386
- CABP2 (calcium binding protein 2): IAGP from ClinVar PMID:25741868; IAGP from ClinVar PMID:30311386
- CACNA1D: IAGP from ClinVar; IAGP from ClinVar PMID:16199547; IAGP from ClinVar PMID:28492532; 1 more
- CACNA1G: IAGP from ClinVar PMID:25741868
- CACNA1H: IAGP from ClinVar PMID:15048902
- CACNA2D2: EXP from CTD PMID:27798183
- CAMTA1: IAGP from ClinVar PMID:25741868
- CAPN15: IAGP from ClinVar PMID:25741868
- CAV1 (caveolin 1): IAGP from ClinVar PMID:25741868
- CDH23: IAGP from ClinVar; IAGP from ClinVar PMID:11090341; IAGP from ClinVar PMID:11138009; 13 more
- CFTR: IAGP from ClinVar PMID:11186891; IAGP from ClinVar PMID:11280952
- CHAMP1: IAGP from ClinVar PMID:23020937
- CHD4: IAGP from ClinVar PMID:25741868
- CHD7: IAGP from ClinVar; IAGP from ClinVar PMID:15300250; IAGP from ClinVar PMID:16155193; 6 more
- CHIT1: IAGP from ClinVar PMID:25741868
- CHRNB2: IAGP from ClinVar PMID:26467025
- CHSY1: IAGP from ClinVar PMID:30872814
- CIB2: IAGP from ClinVar PMID:25741868
- CIC: IAGP from ClinVar; IAGP from ClinVar PMID:25741868
- CLCN4: IAGP from ClinVar PMID:28492532
- CLDN9: IAGP from ClinVar PMID:30311386
- CLIC5: IAGP from ClinVar PMID:30311386
- CLN8: IAGP from ClinVar PMID:28492532
- CLRN1 (clarin 1): IAGP from ClinVar PMID:11524702
- CLRN2: IAGP from ClinVar PMID:25741868
- COASY: IAGP from ClinVar PMID:25741868
- COL11A1 (collagen type XI alpha 1 chain): IAGP from ClinVar PMID:17576681; IAGP from ClinVar PMID:25741868; IAGP from ClinVar PMID:28492532; 1 more
- COL11A2: IAGP from ClinVar PMID:15372529; IAGP from ClinVar PMID:16033917; IAGP from ClinVar PMID:17576681; 4 more
- COL12A1: IAGP from ClinVar PMID:24334604
- COL17A1: IAGP from ClinVar PMID:16199547
- COL1A1: IAGP from ClinVar PMID:30311386
- COL1A2: IAGP from ClinVar PMID:16705691
- COL2A1: IAGP from ClinVar PMID:16755660; IAGP from ClinVar PMID:20179744; IAGP from ClinVar PMID:25741868
- COL4A3: IAGP from ClinVar PMID:25741868
- COL4A4 (collagen type IV alpha 4 chain): IAGP from ClinVar PMID:12028435; IAGP from ClinVar PMID:25741868; IAGP from ClinVar PMID:30311386
- COL4A5: IAGP from ClinVar PMID:11223851; IAGP from ClinVar PMID:25741868; IAGP from ClinVar PMID:28492532
- COL5A1: IAGP from ClinVar PMID:28492532
- COL9A1: IAGP from ClinVar PMID:24036952; IAGP from ClinVar PMID:25741868; IAGP from ClinVar PMID:28492532
- COL9A2: IAGP from ClinVar PMID:28492532
- COL9A3: IAGP from ClinVar PMID:28492532; IAGP from ClinVar PMID:30311386
- CREBBP: IAGP from ClinVar; IAGP from ClinVar PMID:25741868
- CSNK2A1: IAGP from ClinVar PMID:11574463
- CUL4B: IAGP from ClinVar PMID:10978355
- CX3CL1: ISO PMID:24781382
- CX3CR1: ISO PMID:24781382
- CYP17A1: IAGP from ClinVar PMID:10720067
- DDX11 (DEAD/H-box helicase 11): IAGP from ClinVar PMID:25741868
- DDX3X: IAGP from ClinVar; IAGP from ClinVar PMID:25741868
- DENND2B: IAGP from ClinVar PMID:25741868
- DHCR7: IAGP from ClinVar PMID:11241839
- DHX30: IAGP from ClinVar PMID:28327206
- DIAPH1: IAGP from ClinVar; IAGP from ClinVar PMID:28492532; IAGP from ClinVar PMID:30311386; 1 more
- DIAPH3: IAGP from ClinVar PMID:28492532; IAGP from ClinVar PMID:30311386
- DIP2C: IAGP from ClinVar PMID:25741868
- DMD: IAGP from ClinVar PMID:25741868
- DMXL2: IAGP from ClinVar PMID:25741868; IAGP from ClinVar PMID:30311386
- DNMT1 (DNA methyltransferase 1): EXP from CTD PMID:21532572
- DPF2: IAGP from ClinVar PMID:29429572
- EBF3: IAGP from ClinVar PMID:25741868
- ECHS1 (enoyl-CoA hydratase, short chain 1): IAGP from ClinVar PMID:25741868
- EFTUD2: IAGP PMID:24470203; IAGP from ClinVar PMID:25741868
- EHMT1: IAGP from ClinVar PMID:25741868
- ELMOD3: IAGP from ClinVar PMID:25741868
- EP300: IAGP from ClinVar; IAGP from ClinVar PMID:25741868
- EPS8: IAGP from ClinVar; IAGP from ClinVar PMID:25741868
- EPS8L2: IAGP from ClinVar PMID:25741868
- ERCC3: IAGP from ClinVar PMID:16947863
- ERCC4: IAGP from ClinVar PMID:20221251
- ERCC6: EXP from CTD PMID:25440059
- ESPN: IAGP from ClinVar; IAGP from ClinVar PMID:25741868
- ESR2: ISO PMID:18317592
- ESRRB: IAGP from ClinVar; IAGP from ClinVar PMID:25741868
- EYA1: IAGP from ClinVar PMID:10464653; IAGP from ClinVar PMID:25741868; IAGP from ClinVar PMID:30311386
- F2: IAGP from ClinVar PMID:20301327
- FBN1: IAGP from ClinVar PMID:15062093
- FBN2: IAGP from ClinVar PMID:24033266; IAGP from ClinVar PMID:25741868
- FDXR: IAGP from ClinVar PMID:25741868
- FGA: IAGP from ClinVar PMID:25741868
- FGF3: IAGP from ClinVar; IAGP from ClinVar PMID:25432227
- FGFR2: IAGP from ClinVar PMID:10067911
- FGFR3: IAGP from ClinVar; IAGP from ClinVar PMID:10671061
- FLNA (filamin A): IAGP from ClinVar PMID:25741868
- FOXC1: IAGP PMID:17653043; IAGP from ClinVar PMID:25741868
- FOXG1: IAGP from ClinVar PMID:28492532
- FOXI1: IAGP from ClinVar; IAGP from ClinVar PMID:25741868; IAGP from ClinVar PMID:30311386
- FRA10AC1: IAGP from ClinVar PMID:25741868
- FRYL: IAGP from ClinVar PMID:25741868
- G6PD: IAGP from ClinVar PMID:10221015
- GAA: IAGP from ClinVar PMID:11071489
- GATA2: IAGP from ClinVar PMID:21892158
- GATA3: IAGP from ClinVar PMID:25741868; IAGP from ClinVar PMID:30311386
- GFER: IAGP from ClinVar PMID:28492532
- GIPC3: IAGP from ClinVar; IAGP from ClinVar PMID:25741868; IAGP from ClinVar PMID:30311386
- GJB2: IAGP from ClinVar; IAGP from ClinVar PMID:10049954; IAGP from ClinVar PMID:10204859; 25 more
- GJB3: IAGP from ClinVar; IAGP from ClinVar PMID:11309368; IAGP from ClinVar PMID:25741868
- GJB4: IAGP from ClinVar PMID:25741868
- GJB6: IAGP from ClinVar; IAGP PMID:19173109; IAGP from ClinVar PMID:25741868; 3 more
- GNAS (GNAS complex locus): IAGP from ClinVar PMID:17161328
- GREB1L: IAGP from ClinVar PMID:25741868
- GRHL2: IAGP from ClinVar PMID:30311386
- GRIN2B: IAGP from ClinVar PMID:28492532
- GRXCR1: IAGP from ClinVar; IAGP from ClinVar PMID:25802247
- GSDME: EXP from CTD PMID:21782914; IAGP from ClinVar; IAGP from ClinVar PMID:23804846
- HBB: IAGP from ClinVar PMID:11830454
- HCN4: IAGP from ClinVar PMID:25741868
- HEXA: IAGP from ClinVar PMID:10083731; IAGP from ClinVar PMID:12108829; IAGP from ClinVar PMID:1833974; 2 more
- HGF: IAGP from ClinVar; IAGP from ClinVar PMID:30311386; IDA PMID:14630698
- HNRNPK: IAGP from ClinVar PMID:25741868
- HOXA2: IAGP from ClinVar PMID:25741868
- HUWE1: IAGP from ClinVar; IAGP from ClinVar PMID:25741868
- IDS: IAGP from ClinVar PMID:10215411
- IFT57: IAGP from ClinVar PMID:25741868
- IL10: treatment, ISO PMID:21697956; ISO PMID:22644021
- ILDR1: IAGP from ClinVar; IAGP from ClinVar PMID:21255762; IAGP from ClinVar PMID:24033266; 3 more
- IREB2 (iron responsive element binding protein 2): IAGP from ClinVar PMID:25741868
- KARS1: IAGP from ClinVar; IAGP from ClinVar PMID:25741868; IAGP from ClinVar PMID:28492532
- KCNQ1: IAGP from ClinVar PMID:10024302; IAGP from ClinVar PMID:1584047; IAGP from ClinVar PMID:19716085
- KCNQ4: IAGP from ClinVar PMID:10369879; IAGP from ClinVar PMID:23717403; IAGP from ClinVar PMID:25741868; 1 more
- KCNQ5: IAGP from ClinVar PMID:25741868
- KCNT1: IAGP from ClinVar PMID:25741868
- KIF11: IAGP from ClinVar PMID:25741868
- KIF14: IAGP from ClinVar PMID:25741868
- KMT2D: IAGP from ClinVar; IAGP from ClinVar PMID:25741868
- KRIT1: IAGP from ClinVar PMID:25741868
- KYNU: IAGP from ClinVar PMID:25741868
- LDLR: IAGP from ClinVar PMID:10735632
- LHFPL5: IAGP from ClinVar; IAGP from ClinVar PMID:16459341; IAGP from ClinVar PMID:28492532; 1 more
- LIG4: IAGP from ClinVar PMID:11779494
- LINS1: IAGP from ClinVar PMID:28492532
- LMX1A: EXP from CTD PMID:29971487; IAGP from ClinVar PMID:25741868
- LOXHD1: IAGP from ClinVar; IAGP from ClinVar PMID:19732867; IAGP from ClinVar PMID:24033266; 2 more
- LRP2: IAGP from ClinVar PMID:25741868; IAGP from ClinVar PMID:28492532; IAGP from ClinVar PMID:30311386
- LRRC56: IAGP from ClinVar PMID:28492532
- LRSAM1: IAGP from ClinVar PMID:25741868
- LRTOMT: IAGP from ClinVar PMID:27260575
- MAGEL2: IAGP from ClinVar PMID:25741868
- MAN2B1: IAGP from ClinVar PMID:15035660
- MANBA (mannosidase beta): IAGP from ClinVar PMID:12468273
- MAP1B: IAGP from ClinVar PMID:25741868
- MAP3K1: IAGP from ClinVar PMID:25741868; IAGP from ClinVar PMID:30311386
- MAP3K7: IAGP from ClinVar PMID:25741868
- MARVELD2: IAGP from ClinVar; IAGP from ClinVar PMID:16199547; IAGP from ClinVar PMID:25741868; 1 more
- MAST1: IAGP from ClinVar PMID:25741868
- MAU2: IAGP from ClinVar PMID:25741868
- MBOAT7: IAGP from ClinVar PMID:25741868
- MCPH1: IAGP from ClinVar PMID:28492532
- MECP2: IAGP from ClinVar PMID:11007980
- MIR96: EXP from CTD PMID:19363478; IAGP from ClinVar PMID:30311386
- MITF: IAGP from ClinVar; IAGP from ClinVar PMID:16199547; IAGP from ClinVar PMID:20127975; 1 more
- MPZL2: IAGP from ClinVar PMID:25741868
- MRPS34: IAGP from ClinVar PMID:25741868
- MSRB3: EXP from CTD PMID:21782914; IAGP from ClinVar PMID:25741868
- MT-ATP6: IAGP from ClinVar PMID:19626676
- MT-CO2: IAGP from ClinVar PMID:25741868
- MT-TL1 (mitochondrially encoded tRNA leucine 1 (UUA/G)): IAGP from ClinVar PMID:10799437
- MT-TS1: IAGP from ClinVar PMID:10094190
- MTHFR (methylenetetrahydrofolate reductase): susceptibility, IAGP PMID:21385350
- MTOR: IAGP from ClinVar PMID:23636326; IAGP from ClinVar PMID:28492532
- MTR: susceptibility, IAGP PMID:21385350
- MVK: IAGP from ClinVar PMID:25741868
- MYCBP2: IAGP from ClinVar PMID:25741868
- MYH14: IAGP from ClinVar PMID:24033266; IAGP from ClinVar PMID:25741868; IAGP from ClinVar PMID:28492532; 1 more
- MYH7: IAGP from ClinVar PMID:12707239
- MYH9: IAGP from ClinVar PMID:18059020; IAGP from ClinVar PMID:25741868; IAGP from ClinVar PMID:28492532; 1 more
- MYMK: IAGP from ClinVar PMID:25741868
- MYO15A: IAGP from ClinVar; IAGP from ClinVar PMID:17546645; IAGP from ClinVar PMID:17853461; 7 more
- MYO3A: IAGP from ClinVar; IAGP from ClinVar PMID:28492532
- MYO6: IAGP from ClinVar; IAGP from ClinVar PMID:12687499; IAGP from ClinVar PMID:25741868; 2 more
- MYO7A: IAGP from ClinVar; IAGP from ClinVar PMID:10094549; IAGP from ClinVar PMID:10425080; 16 more
- NARS2: IAGP from ClinVar PMID:25741868
- NAV3: IAGP from ClinVar PMID:25741868
- NEB: IAGP from ClinVar PMID:25741868
- NEXMIF: IAGP from ClinVar PMID:25741868
- NFIB: IAGP from ClinVar; IAGP from ClinVar PMID:25741868
- NLRP3: IAGP from ClinVar PMID:11687797; IAGP from ClinVar PMID:11992256
- NOG: IAGP from ClinVar PMID:16532400
- NOTCH2: IAGP from ClinVar PMID:19445024
- NPC1: IAGP from ClinVar PMID:28492532
- NSD1: IAGP from ClinVar PMID:15942875
- NTF3: EXP from CTD PMID:18024279
- OPA1: IAGP from ClinVar PMID:25741868
- OTOA: IAGP from ClinVar; IAGP from ClinVar PMID:24033266; IAGP from ClinVar PMID:25741868; 1 more
- OTOF: IAGP from ClinVar; IAGP from ClinVar PMID:12525542; IAGP from ClinVar PMID:14635104; 10 more
- OTOG: IAGP from ClinVar; IAGP from ClinVar PMID:10655058; IAGP from ClinVar PMID:23122587; 4 more
- OTOGL: IAGP from ClinVar; IAGP from ClinVar PMID:17576681; IAGP from ClinVar PMID:23122586; 3 more
- P2RX2: IAGP from ClinVar PMID:25741868
- PAX3 (paired box 3): IAGP from ClinVar; IAGP from ClinVar PMID:24033266; IAGP from ClinVar PMID:25741868; 1 more
- PCDH15: EXP from CTD PMID:30029624; IAGP from ClinVar; IAGP from ClinVar PMID:28492532; 1 more
- PDE1C: IAGP from ClinVar PMID:25741868
- PDE5A (phosphodiesterase 5A): treatment, ISO PMID:22270721
- PDGFRB: IAGP from ClinVar PMID:25741868
- PDHA1: IAGP from ClinVar PMID:21914562; IAGP from ClinVar PMID:23021068
- PDHX: IAGP from ClinVar PMID:28492532
- PDZD7: IAGP from ClinVar; IAGP from ClinVar PMID:17576681; IAGP from ClinVar PMID:20440071; 4 more
- PEX11B: IAGP from ClinVar PMID:22581968
- PHKA2: IAGP from ClinVar PMID:17576681
- PI4KA: IAGP from ClinVar PMID:25741868
- PIGK: IAGP from ClinVar PMID:25741868
- PJVK: IAGP from ClinVar; IAGP from ClinVar PMID:16804542; IAGP from ClinVar PMID:17301963; 1 more
- PKD1: IAGP from ClinVar PMID:22508176
- PLCB4: IAGP from ClinVar PMID:25741868
- PLCG1: IAGP from ClinVar PMID:25741868
- PLS1: IAGP from ClinVar; IAGP from ClinVar PMID:25741868
- PNPO: IAGP from ClinVar PMID:17216302
- PNPT1: IAGP from ClinVar PMID:25741868
- POGZ: IAGP from ClinVar; IAGP from ClinVar PMID:22542183; IAGP from ClinVar PMID:25533962
- POLD1: IAGP from ClinVar PMID:25741868
- POLG: IAGP from ClinVar PMID:15477547
- POLR1C: IAGP from ClinVar PMID:25741868; IAGP from ClinVar PMID:28492532
- POLR1D: IAGP from ClinVar PMID:30311386
- POU3F4: IAGP from ClinVar; IAGP from ClinVar PMID:19671658; IAGP from ClinVar PMID:25741868
- POU4F3: IAGP from ClinVar PMID:30303587
- PQBP1: IAGP from ClinVar PMID:21267006
- PRELP: IAGP from ClinVar PMID:25741868
- PRKG1: ISO PMID:22270721
- PRPS1: IAGP from ClinVar; IAGP from ClinVar PMID:28967191
- PSAP: IAGP from ClinVar; IAGP from ClinVar PMID:25741868
- PSAT1: IAGP from ClinVar PMID:25741868
- PTEN: IAGP from ClinVar PMID:23161105; IAGP from ClinVar PMID:25741868
- PTPN11: IAGP from ClinVar; IAGP from ClinVar PMID:11704759; IAGP from ClinVar PMID:11992261; 3 more
- PTPRQ: IAGP from ClinVar; IAGP from ClinVar PMID:25741868; IAGP from ClinVar PMID:30311386
- PTPRS: IAGP from ClinVar PMID:30872814
- PUS7: IAGP from ClinVar PMID:25741868
- RABGAP1: IAGP from ClinVar PMID:25741868
- RDX: IAGP from ClinVar; IAGP from ClinVar PMID:30311386
- RECQL4: IAGP from ClinVar PMID:12734318
- RET: IAGP from ClinVar PMID:25741868
- RFT1: IAGP from ClinVar PMID:25741868
- RLIM: IAGP from ClinVar PMID:25741868
- RNASEH2B (ribonuclease H2 subunit B): IAGP from ClinVar PMID:16845400
- RPGR: EXP from CTD PMID:12920075
- RPS6KA3: IAGP from ClinVar PMID:25741868
- RTN4IP1: IAGP from ClinVar PMID:28492532
- RUNX1: IAGP from ClinVar PMID:23753029
- RYR1: IAGP from ClinVar PMID:18813041; IAGP from ClinVar PMID:25741868
- RYR2: IAGP from ClinVar PMID:23861362
- SCN5A: IAGP from ClinVar PMID:11535573
- SEMA3F: IAGP from ClinVar PMID:30311386
- SERPINB6: IAGP from ClinVar PMID:30311386
- SETD5 (SET domain containing 5): IAGP from ClinVar PMID:24680889; IAGP from ClinVar PMID:25741868
- SF3B4: IAGP from ClinVar PMID:25741868
- SH3PXD2B: EXP from CTD PMID:19669234
- SH3TC2: IAGP from ClinVar PMID:14574644
- SHOX: IAGP from ClinVar PMID:21681106
- SIN3A: IAGP from ClinVar PMID:25741868
- SIX1 (SIX homeobox 1): IAGP from ClinVar PMID:10777717; IAGP from ClinVar PMID:12843324; IAGP PMID:15141091; 4 more
- SKI: IAGP from ClinVar PMID:19114989
- SLC12A2: IAGP from ClinVar; IAGP from ClinVar PMID:25741868; IAGP from ClinVar PMID:28492532; 1 more
- SLC19A2: IAGP from ClinVar PMID:19643445
- SLC26A4: EXP from CTD PMID:22116360; IAGP from ClinVar; IAGP from ClinVar PMID:10190331; 19 more
- SLC26A5: EXP from CTD PMID:34273409; IAGP PMID:12719379; ISO PMID:15319415
- SLC29A3: EXP from CTD PMID:20140240
- SLC33A1: EXP from CTD PMID:22243965
- SLC34A3: IAGP from ClinVar PMID:25741868
- SLC52A3: IAGP from ClinVar PMID:25741868
- SLITRK6: IAGP from ClinVar PMID:28492532
- SMAD3: IAGP from ClinVar PMID:25741868
- SMARCA4: IAGP from ClinVar PMID:25741868
- SMC1A: IAGP from ClinVar PMID:20635401
- SMPX: IAGP from ClinVar PMID:25741868; IAGP from ClinVar PMID:30311386
- SNX14: IAGP from ClinVar PMID:25439728
- SOD1: EXP from CTD PMID:11474137; ISO PMID:16055286
- SON: IAGP from ClinVar PMID:25741868
- SPNS2: IAGP from ClinVar PMID:30311386
- SQSTM1: IAGP from ClinVar PMID:17188686
- SRCAP: IAGP from ClinVar PMID:23621943; IAGP from ClinVar PMID:25741868
- STAG2: IAGP from ClinVar; IAGP from ClinVar PMID:25741868
- STAT1: EXP from CTD PMID:20712533; IAGP from ClinVar PMID:25741868
- STRC: IAGP from ClinVar; IAGP from ClinVar PMID:24033266; IAGP from ClinVar PMID:25741868; 1 more
- STUB1 (STIP1 homology and U-box containing protein 1): IAGP from ClinVar PMID:24719489
- SUCLG1: IAGP from ClinVar PMID:25741868
- TAF1: IAGP from ClinVar; IAGP from ClinVar PMID:25741868
- TBC1D24: IAGP from ClinVar PMID:24033266; IAGP from ClinVar PMID:25741868
- TCF12: IAGP from ClinVar PMID:25741868
- TCF20: IAGP from ClinVar PMID:25741868
- TCOF1: IAGP from ClinVar PMID:30311386
- TET1: IAGP from ClinVar PMID:25741868
- TGFBR2: IAGP from ClinVar PMID:25741868
- THBS1: IAGP from ClinVar PMID:25741868
- TJP2: EXP from CTD PMID:21782914; IAGP from ClinVar PMID:25741868; IAGP from ClinVar PMID:28492532; 1 more
- TLK2: IAGP from ClinVar PMID:28492532
- TLR2: susceptibility, IAGP PMID:22662111
- TLR4: EXP from CTD PMID:21148032 | susceptibility, IAGP PMID:22662111
- TLR9: IAGP PMID:22662111
- TMC1 (transmembrane channel like 1): IAGP from ClinVar; IAGP from ClinVar PMID:11850618; IAGP from ClinVar PMID:16287143; 3 more
- TMEM67: IAGP from ClinVar; IAGP from ClinVar PMID:20232449
- TMIE: IAGP from ClinVar PMID:30311386
- TMPRSS3: IAGP from ClinVar; IAGP from ClinVar PMID:11137999; IAGP from ClinVar PMID:11424922; 8 more
- TNC: IAGP from ClinVar PMID:23936043; IAGP from ClinVar PMID:25741868; IAGP from ClinVar PMID:30311386
- TNF: ISO PMID:22001951
- TPRN: IAGP from ClinVar; IAGP from ClinVar PMID:28492532
- TRAF7: IAGP from ClinVar; IAGP from ClinVar PMID:25741868
- TRIOBP: IAGP from ClinVar; IAGP from ClinVar PMID:16385457; IAGP from ClinVar PMID:24033266; 2 more
- TRMT1: IAGP from ClinVar PMID:25741868
- TSC1: IAGP from ClinVar PMID:25741868
- TSPEAR: IAGP from ClinVar PMID:30311386
- TUBB4B: IAGP from ClinVar PMID:25741868
- TWNK: IAGP from ClinVar PMID:25741868
- UCP2: ISO PMID:22543089
- UCP3: ISO PMID:22543089
- USH1C: IAGP from ClinVar; IAGP from ClinVar PMID:10973247; IAGP PMID:12136232; 3 more
- USH1G (USH1 protein network component sans): EXP from CTD PMID:30029624; IAGP from ClinVar; IAGP from ClinVar PMID:24033266; 1 more
- USH2A: IAGP from ClinVar; IAGP from ClinVar PMID:10729113; IAGP from ClinVar PMID:16963483; 6 more
- VPS11: IAGP from ClinVar PMID:25741868
- VWF: IAGP from ClinVar PMID:12649144
- WDR81: IAGP from ClinVar PMID:25741868
- WFS1: IAGP from ClinVar PMID:11295831; IAGP from ClinVar PMID:15605410; IAGP from ClinVar PMID:24890733; 1 more
- WHRN: IAGP from ClinVar; IAGP from ClinVar PMID:12833159; IAGP from ClinVar PMID:20352026; 2 more
- XYLT2: IAGP from ClinVar PMID:26027496
- YARS1: IAGP from ClinVar PMID:25741868
- YARS2: IAGP from ClinVar PMID:25741868
- ZBTB10: IAGP from ClinVar PMID:25741868
- ZBTB20: IAGP from ClinVar PMID:25017102
- ZNF532: IAGP from ClinVar PMID:25741868

Genes annotated directly: IAGP from ClinVar (52):
- ARID1A (AT-rich interaction domain 1A)
- ASH1L (ASH1 like histone lysine methyltransferase)
- ATAD3A (ATPase family AAA domain containing 3A)
- B4GALNT1 (beta-1,4-N-acetyl-galactosaminyltransferase 1)
- COL4A1 (collagen type IV alpha 1 chain)
- COL4A2 (collagen type IV alpha 2 chain)
- COL4A6 (collagen type IV alpha 6 chain)
- CSNK2B (casein kinase 2 beta)
- CTCF (CCCTC-binding factor)
- DDHD1 (DDHD domain containing 1)
- DOCK3 (dedicator of cytokinesis 3)
- EDNRB (endothelin receptor type B)
- ERAL1 (Era like 12S mitochondrial rRNA chaperone 1)
- ERCC2 (ERCC excision repair 2, TFIIH core complex helicase subunit)
- FAT4 (FAT atypical cadherin 4)
- GAB1 (GRB2 associated binding protein 1)
- GABRA6 (gamma-aminobutyric acid type A receptor subunit alpha6)
- GPSM2 (G protein signaling modulator 2)
- HNRNPU (heterogeneous nuclear ribonucleoprotein U)
- IL1RAPL1 (interleukin 1 receptor accessory protein like 1)
- INTS1 (integrator complex subunit 1)
- KANSL1 (KAT8 regulatory NSL complex subunit 1)
- KCNJ10 (potassium inwardly rectifying channel subfamily J member 10)
- KDM6A (lysine demethylase 6A)
- KIF5B (kinesin family member 5B)
- LTBP4 (latent transforming growth factor beta binding protein 4)
- LZTR1 (leucine zipper like post translational regulator 1)
- MATR3 (matrin 3)
- MBD5 (methyl-CpG binding domain protein 5)
- NAA30 (N-alpha-acetyltransferase 30, NatC catalytic subunit)
- NDUFA12 (NADH:ubiquinone oxidoreductase subunit A12)
- NFIA (nuclear factor I A)
- OXR1 (oxidation resistance 1)
- PLXNA3 (plexin A3)
- PNPLA6 (patatin like domain 6, lysophospholipase)
- PORCN (porcupine O-acyltransferase)
- PRMT7 (protein arginine methyltransferase 7)
- RMND1 (required for meiotic nuclear division 1 homolog)
- SATB2 (SATB homeobox 2)
- SCAF1 (SR-related CTD associated factor 1)
- SCAPER (S-phase cyclin A associated protein in the ER)
- SMC3 (structural maintenance of chromosomes 3)
- SOX9 (SRY-box transcription factor 9)
- SYNE4 (spectrin repeat containing nuclear envelope family member 4)
- TBCE (tubulin folding cofactor E)
- TBL1XR1 (TBL1X/Y related 1)
- TECTA (tectorin alpha)
- TELO2 (telomere maintenance 2)
- TGFBR1 (transforming growth factor beta receptor 1)
- TOGARAM2 (TOG array regulator of axonemal microtubules 2)
- UBE2A (ubiquitin conjugating enzyme E2 A)
- USP9X (ubiquitin specific peptidase 9 X-linked)

Shown not to apply (2):
- GJA1 (gap junction protein alpha 1)
- SLC26A5 : no association, IAGP PMID:16086836

Identifier: DOID:9004538
Synonyms: Hearing Impairment; Hypoacuses; Hypoacusis
Parent terms: is a Hearing Disorders
Child terms with annotated genes: Mitchell syndrome (1); ICHAD syndrome (1); Ehlers-Danlos syndrome kyphoscoliotic type 2 (1); short stature, hearing loss, retinitis pigmentosa, and distinctive facies (1); neurodevelopmental disorder with poor growth, spastic tetraplegia, and hearing loss (1); LADD syndrome (3); camptodactyly-tall stature-scoliosis-hearing loss syndrome (1); uveal coloboma-cleft lip and palate-intellectual disability (1); Behr syndrome (1); midface hypoplasia, hearing impairment, elliptocytosis, and nephrocalcinosis (1); sensorineural hearing loss (566); Combined Cerebellar and Peripheral Ataxia with Hearing Loss and Diabetes Mellitus (1); Cone-Rod Dystrophy and Hearing Loss (2); NEURODEVELOPMENTAL DISORDER WITH HEARING LOSS AND SPASTICITY (1); Unilateral Hearing Loss (10); Odontochondrodysplasia 2 with Hearing Loss and Diabetes (1); Peripheral Neuropathy, Myopathy, Hoarseness, and Hearing Loss (1); Hearing Loss, Mixed Conductive-Sensorineural (1); Conductive Hearing Loss (10); Microtia, Hearing Impairment, and Cleft Palate (1); Osteootohepatoenteric Syndrome (1); neurodevelopmental disorder with hearing loss, seizures, and brain abnormalities (1); Congenital Cataracts, Hearing Loss, and Neurodegeneration (1); Bilateral Hearing Loss (8); BRANCHIAL ARCH ABNORMALITIES, CHOANAL ATRESIA, ATHELIA, HEARING LOSS, AND HYPOTHYROIDISM SYNDROME (1); Mitochondrial Progressive Myopathy with Congenital Cataract, Hearing Loss, and Developmental Delay (2); Cataracts, Hearing Impairment, Nephrotic Syndrome, and Enterocolitis (1); High-Frequency Hearing Loss (2); ATAXIA, PROGRESSIVE SEIZURES, MENTAL DETERIORATION, AND HEARING LOSS (1); Deafness (288); Deafness, Congenital Heart Defects, and Posterior Embryotoxon (1); CLEFT LIP AND PALATE-CRANIOFACIAL DYSMORPHISM-CONGENITAL HEART DEFECT-HEARING LOSS SYNDROME (1)
